# RIMS3

Organism: Homo sapiens
Source: miEAA, miRTarBase mature

microRNAs (34):
hsa-miR-103a-3p, hsa-miR-107, hsa-miR-1247-5p, hsa-miR-130b-5p, hsa-miR-15a-5p, hsa-miR-15b-5p, hsa-miR-16-5p, hsa-miR-186-5p, hsa-miR-195-5p, hsa-miR-216b-5p, hsa-miR-2355-5p, hsa-miR-3133, hsa-miR-3185, hsa-miR-329-3p, hsa-miR-362-3p, hsa-miR-3667-3p, hsa-miR-375-3p, hsa-miR-3941, hsa-miR-424-5p, hsa-miR-4286, hsa-miR-4310, hsa-miR-455-3p, hsa-miR-4712-5p, hsa-miR-4753-3p, hsa-miR-497-5p,
hsa-miR-5197-3p, hsa-miR-603, hsa-miR-6734-3p, hsa-miR-6838-5p, hsa-miR-6868-3p, hsa-miR-7157-5p, hsa-miR-770-5p, hsa-miR-8485, hsa-miR-936
